Organism: Mus musculus
Source: miEAA, GO Annotations indirect mature

microRNAs (5):
- mmu-miR-1264-3p
- mmu-miR-340-5p
- mmu-miR-3963
- mmu-miR-687
- mmu-miR-9-5p

microRNA set: smoothened signaling pathway involved in ventral spinal cord interneuron specification (GO:0021775)
